# decreased depression-related behavior

Organism: Mus musculus
Source: Mouse Genome Informatics, Mammalian Phenotype annotations of single-gene genotypes

reduced responses to a stressful situation or stimulus, or increased tendency to seek pleasurable stimuli

Genes whose perturbation gives this phenotype (8):
- Camk2a (calcium/calmodulin-dependent protein kinase II alpha): Camk2a<tm1Sva>/Camk2a<+> PMID:18803808
- Fkbp5 (FK506 binding protein 5): Fkbp5<tm1Dvds>/Fkbp5<tm1Dvds> PMID:21935478
- Fam3d (FAM3 metabolism regulating signaling molecule D): Fam3d<tm1Lex>/Fam3d<tm1Lex>
- Frzb (frizzled-related protein): Frzb<tm1Dgen>/Frzb<tm1Dgen>
- Fzd3 (frizzled class receptor 3): Fzd3<tm1(FZD3)Lex>/Fzd3<tm1(FZD3)Lex> PMID:21746835
- Gpr158 (G protein-coupled receptor 158): Gpr158<tm1(KOMP)Vlcg>/Gpr158<tm1(KOMP)Vlcg> PMID:29419376
- Gabbr2 (gamma-aminobutyric acid type B receptor subunit 2): Gabbr2<tm1Bet>/Gabbr2<tm1Bet> PMID:15706241
- Gabbr1 (gamma-aminobutyric acid type B receptor subunit 1): Gabbr1<tm1Bet>/Gabbr1<tm1Bet> PMID:15706241

Further genes annotated to more specific terms (36):
Ncald, Rnf180, Nos1, Arhgef10, Tafa2, Cer1, Grin2b, Pcdh17, Lrtm2, Ppp1r9b, Dntt, Hdac4, Phf8, Slc12a6, Adgrb2, Gnpat, Lmtk3, Uchl1, Pitx3, Tac1, Chst3, Dgkh, Slitrk2, Oprm1, Htr2c,
Zfp521, Pde1b, Pianp, St3gal4, Zzef1, Fgf13, Adra2c, Gad2, Wfs1, Garem2, P2rx7

Identifier: MP:0014413
Synonyms: reduced depression-related behaviour
Parent terms: is a abnormal depression-related behavior
Child terms with annotated genes: increased coping response (36)
